# Elevated expression in Fibro-adipogenic progenitors (cell type group)

Organism: Homo sapiens
Source: Human Protein Atlas

Genes (175):
- ABCA10: (cell type enriched, 1832.6 nCPM)
- ABCA6: (cell type enhanced, 1198.2 nCPM)
- ABCA8: (cell type enhanced, 1400.8 nCPM)
- ABCA9: (group enriched, 1225.7 nCPM)
- ABI3BP: (cell type enhanced, 732.4 nCPM)
- ACKR3: (cell type enhanced, 150.0 nCPM)
- ADAM33: (cell type enhanced, 125.1 nCPM)
- ADAMTS12: (cell type enhanced, 193.5 nCPM)
- ADAMTS5: (cell type enhanced, 224.1 nCPM)
- ADAMTSL2: (cell type enhanced, 66.4 nCPM)
- ADAMTSL3: (cell type enhanced, 700.3 nCPM)
- ADGRD1: (cell type enhanced, 142.3 nCPM)
- ADRA1B: (cell type enhanced, 51.2 nCPM)
- AGTR1: (cell type enhanced, 177.4 nCPM)
- AICDA: (cell type enhanced, 2.5 nCPM)
- ALDH1L2: (cell type enhanced, 70.1 nCPM)
- AMPH (amphiphysin): (cell type enhanced, 143.2 nCPM)
- ANGPTL2: (cell type enhanced, 75.3 nCPM)
- ARHGAP20: (cell type enhanced, 192.1 nCPM)
- ARHGEF25 (Rho guanine nucleotide exchange factor 25): (cell type enhanced, 3.3 nCPM)
- ASPN: (cell type enhanced, 86.8 nCPM)
- BICC1: (cell type enhanced, 1299.2 nCPM)
- BMP5: (cell type enhanced, 283.1 nCPM)
- BMPER: (cell type enhanced, 496.9 nCPM)
- BOC: (cell type enhanced, 394.2 nCPM)
- C1QTNF2: (cell type enhanced, 15.5 nCPM)
- C1QTNF7 (C1q and TNF related 7): (cell type enhanced, 103.7 nCPM)
- C7: (cell type enhanced, 413.7 nCPM)
- CCDC102B: (cell type enhanced, 191.9 nCPM)
- CCN5: (cell type enhanced, 158.8 nCPM)
- CD34: (cell type enhanced, 167.6 nCPM)
- CDON: (cell type enhanced, 258.9 nCPM)
- CLMP: (cell type enhanced, 230.6 nCPM)
- COL12A1: (cell type enhanced, 483.9 nCPM)
- COL15A1: (cell type enhanced, 927.3 nCPM)
- COL5A1: (cell type enhanced, 217.0 nCPM)
- COL5A2: (cell type enhanced, 612.0 nCPM)
- COL6A3: (cell type enhanced, 864.6 nCPM)
- COL6A6: (cell type enhanced, 84.2 nCPM)
- COLGALT2: (cell type enhanced, 128.4 nCPM)
- CYP4X1: (cell type enhanced, 92.5 nCPM)
- CYP4Z1: (cell type enhanced, 53.7 nCPM)
- DBX2: (group enriched, 10.2 nCPM)
- DCLK1: (cell type enhanced, 1305.8 nCPM)
- DDR2: (cell type enhanced, 516.1 nCPM)
- DGAT2L6: (cell type enhanced, 6.2 nCPM)
- DLC1: (cell type enhanced, 1550.1 nCPM)
- DNM1: (cell type enhanced, 195.7 nCPM)
- DUXB: (cell type enhanced, 7.6 nCPM)
- EBF1: (cell type enhanced, 2758.4 nCPM)
- EBF2: (cell type enhanced, 965.5 nCPM)
- EBF3: (cell type enhanced, 328.8 nCPM)
- ECM2: (cell type enhanced, 168.9 nCPM)
- EDA: (cell type enhanced, 400.3 nCPM)
- EGFR: (cell type enhanced, 1097.7 nCPM)
- ENSG00000250424: (cell type enhanced, 3.0 nCPM)
- ENSG00000254979: (cell type enhanced, 6.7 nCPM)
- ENSG00000267360: (cell type enhanced, 30.0 nCPM)
- EPHA3: (cell type enhanced, 210.2 nCPM)
- EPYC: (cell type enhanced, 1.4 nCPM)
- EVC2: (cell type enhanced, 109.6 nCPM)
- FAM227B (family with sequence similarity 227 member B): (cell type enhanced, 352.7 nCPM)
- FAP: (group enriched, 234.0 nCPM)
- FAT4 (FAT atypical cadherin 4): (cell type enhanced, 192.8 nCPM)
- FBLN2: (cell type enhanced, 228.7 nCPM)
- FBLN5: (group enriched, 270.3 nCPM)
- FBN1: (cell type enhanced, 1451.2 nCPM)
- FBXL7: (cell type enhanced, 1682.0 nCPM)
- FGD5: (cell type enhanced, 97.4 nCPM)
- FGF10: (cell type enhanced, 154.5 nCPM)
- FGF16: (cell type enhanced, 3.5 nCPM)
- FGF7: (cell type enhanced, 245.6 nCPM)
- FLG2: (cell type enhanced, 3.1 nCPM)
- FNDC1: (group enriched, 67.8 nCPM)
- FPGT-TNNI3K: (cell type enhanced, 1.3 nCPM)
- GALNT15: (cell type enhanced, 101.7 nCPM)
- GALNT16: (cell type enhanced, 56.5 nCPM)
- GAS7: (cell type enhanced, 699.2 nCPM)
- GCM2: (group enriched, 1.3 nCPM)
- GDF6: (cell type enhanced, 5.2 nCPM)
- GFPT2 (glutamine--fructose-6-phosphate transaminase 2): (cell type enhanced, 194.3 nCPM)
- GFRA1: (cell type enhanced, 123.0 nCPM)
- GFRAL: (cell type enhanced, 9.9 nCPM)
- GLI3: (cell type enhanced, 436.1 nCPM)
- GLT8D2: (cell type enhanced, 72.7 nCPM)
- HAS2: (cell type enhanced, 55.8 nCPM)
- HMCN1: (cell type enhanced, 371.7 nCPM)
- HMCN2: (group enriched, 521.0 nCPM)
- HMGCLL1: (cell type enhanced, 148.4 nCPM)
- HSPA12B: (cell type enhanced, 15.3 nCPM)
- HSPG2: (cell type enhanced, 530.0 nCPM)
- HTRA3: (cell type enhanced, 70.6 nCPM)
- IL17RD: (cell type enhanced, 57.2 nCPM)
- INSRR: (cell type enhanced, 14.9 nCPM)
- ISM1: (cell type enhanced, 74.8 nCPM)
- ITGA11: (cell type enhanced, 272.9 nCPM)
- ITIH5: (cell type enhanced, 290.3 nCPM)
- KCND2: (group enriched, 814.9 nCPM)
- KIAA1755: (cell type enhanced, 88.5 nCPM)
- LAMA2: (cell type enhanced, 4424.7 nCPM)
- LAMC1: (cell type enhanced, 819.4 nCPM)
- LDB2: (cell type enhanced, 598.9 nCPM)
- LHFPL6: (cell type enhanced, 934.0 nCPM)
- LPAR1: (cell type enhanced, 447.7 nCPM)
- LRFN5: (cell type enhanced, 263.3 nCPM)
- LRRTM4: (group enriched, 2593.0 nCPM)
- LTBP2: (cell type enhanced, 212.3 nCPM)
- LVRN: (cell type enhanced, 79.3 nCPM)
- MAP1LC3C: (cell type enhanced, 2.0 nCPM)
- MASP1: (cell type enhanced, 53.1 nCPM)
- MEDAG (mesenteric estrogen dependent adipogenesis): (cell type enhanced, 85.0 nCPM)
- MEOX2: (cell type enhanced, 329.8 nCPM)
- MFAP5: (cell type enhanced, 356.5 nCPM)
- MMP27: (group enriched, 12.4 nCPM)
- MRC2: (cell type enhanced, 266.5 nCPM)
- MYH13: (cell type enhanced, 19.8 nCPM)
- MYOC: (group enriched, 89.0 nCPM)
- NAA11: (cell type enhanced, 43.6 nCPM)
- NAV1: (cell type enhanced, 537.9 nCPM)
- NBPF8: (cell type enhanced, 44.8 nCPM)
- NEGR1: (cell type enhanced, 4285.0 nCPM)
- NID2: (cell type enhanced, 93.2 nCPM)
- NOVA1 (NOVA alternative splicing regulator 1): (cell type enhanced, 2156.7 nCPM)
- NOX4 (NADPH oxidase 4): (group enriched, 459.5 nCPM)
- PDGFRB: (cell type enhanced, 192.6 nCPM)
- PDGFRL: (cell type enhanced, 108.4 nCPM)
- PI16: (group enriched, 130.2 nCPM)
- PID1: (cell type enhanced, 1153.7 nCPM)
- PKD1L2: (cell type enhanced, 99.6 nCPM)
- PLEKHH2 (pleckstrin homology, MyTH4 and FERM domain containing H2): (cell type enhanced, 274.5 nCPM)
- PLSCR4: (cell type enhanced, 303.4 nCPM)
- PODN: (cell type enhanced, 170.8 nCPM)
- PRDM6: (cell type enhanced, 50.2 nCPM)
- PRICKLE1: (cell type enhanced, 570.6 nCPM)
- PROCR: (cell type enhanced, 264.5 nCPM)
- PRRG3: (cell type enhanced, 8.7 nCPM)
- PRRX1: (cell type enhanced, 604.5 nCPM)
- PTGFR: (cell type enhanced, 143.2 nCPM)
- PTGIS: (cell type enhanced, 237.0 nCPM)
- PXDNL: (cell type enhanced, 179.2 nCPM)
- RECK: (cell type enhanced, 155.4 nCPM)
- RFX8: (cell type enhanced, 30.4 nCPM)
- RGMA (repulsive guidance molecule BMP co-receptor a): (cell type enhanced, 155.6 nCPM)
- RNF112: (cell type enhanced, 11.1 nCPM)
- ROBO2: (cell type enhanced, 997.8 nCPM)
- RSPO3: (cell type enhanced, 88.0 nCPM)
- RTL1: (cell type enhanced, 27.8 nCPM)
- RUNX1T1: (cell type enhanced, 910.6 nCPM)
- SCARA5: (cell type enhanced, 263.8 nCPM)
- SHOX: (cell type enhanced, 5.7 nCPM)
- SLC25A48: (cell type enhanced, 54.7 nCPM)
- SLIT3: (cell type enhanced, 701.5 nCPM)
- SMOC2: (cell type enhanced, 881.6 nCPM)
- SOAT2: (cell type enhanced, 7.6 nCPM)
- SPAAR: (cell type enhanced, 40.4 nCPM)
- SPSB4: (cell type enhanced, 47.6 nCPM)
- SSC5D: (cell type enhanced, 43.6 nCPM)
- STARD9: (cell type enhanced, 305.3 nCPM)
- STK32B: (cell type enhanced, 203.7 nCPM)
- SVEP1: (cell type enhanced, 856.6 nCPM)
- SYNE3: (cell type enhanced, 176.9 nCPM)
- TBX15: (cell type enhanced, 100.2 nCPM)
- TBX18: (cell type enhanced, 68.5 nCPM)
- THBS4: (cell type enhanced, 165.3 nCPM)
- TNXB: (cell type enhanced, 12.4 nCPM)
- TRPA1: (cell type enhanced, 40.1 nCPM)
- TSHR: (cell type enhanced, 90.2 nCPM)
- VIT: (cell type enhanced, 351.8 nCPM)
- WNT10B: (cell type enhanced, 8.1 nCPM)
- WNT11: (cell type enhanced, 34.9 nCPM)
- XG (Xg glycoprotein (Xg blood group)): (cell type enhanced, 83.0 nCPM)
- ZCCHC24: (cell type enhanced, 129.4 nCPM)
- ZEB1: (cell type enhanced, 1444.4 nCPM)
- ZFHX4: (cell type enhanced, 257.1 nCPM)
- ZFPM2: (cell type enhanced, 1464.6 nCPM)
